Organism: Mus musculus
Source: miEAA, GO Annotations indirect mature

microRNAs (12):
mmu-miR-466e-3p, mmu-miR-378a-3p, mmu-miR-467g, mmu-miR-669m-3p, mmu-miR-466a-3p, mmu-miR-155-5p, mmu-miR-136-5p, mmu-miR-466d-3p, mmu-miR-467f, mmu-miR-466n-3p, mmu-miR-297b-3p, mmu-miR-340-5p

microRNA set: diadenosine tetraphosphate biosynthetic process (GO:0015966)
